Organism: Mus musculus
Source: Alliance of Genome Resources disease annotations
Evidence codes: IEA electronic annotation

Associated genes (1):
- Gsn (gelsolin): marker via orthology, IEA based on GSN (Hsa)

Disease: basal ganglia cerebrovascular disease
A pathological condition caused by impaired blood flow in the basal regions of cerebral hemispheres (BASAL GANGLIA), such as INFARCTION; HEMORRHAGE; or ISCHEMIA in vessels of this brain region including the lateral lenticulostriate arteries. Primary clinical manifestations include involuntary movements (DYSKINESIAS) and muscle weakness (HEMIPARESIS).
Identifier: DOID:10991
Synonyms: Basal Ganglia Vascular Disease; basal ganglia vascular diseases; Lenticulostriate Vascular Disease; Lenticulostriate Vascular Diseases; Lenticulostriate Vasculopathies; Lenticulostriate Vasculopathy
Parent terms: is a cerebrovascular disease; is a basal ganglia disease
